Organism: Homo sapiens
Source: miEAA, miRTarBase mature

microRNAs (2):
- hsa-miR-16-5p
- hsa-miR-335-5p

microRNA set: TIGD3
